Organism: Homo sapiens
Source: MSigDB 2026.2.Hs, GO biological process

Members (12):
BCL2L11, BTG1, GAS6, IER3IP1, MIR181B1, MIR24-1, MYC, PRDM11, SFRP1, STK17A, STK17B, TP63

Gene list: GOBP_FIBROBLAST_APOPTOTIC_PROCESS
fibroblast apoptotic process
Exact source: GO:0044346
